microRNA set: GGCAUCU
Species: Mus musculus
Database: miEAA, miRBase Seed family mature

microRNAs (1):
mmu-miR-680
